Organism: Mus musculus
Source: miEAA, miRWalk Pathways mature

microRNAs (30):
mmu-miR-149-5p, mmu-miR-26a-5p, mmu-miR-146a-5p, mmu-miR-145a-5p, mmu-miR-17-5p, mmu-miR-106a-5p, mmu-miR-297a-5p, mmu-miR-324-3p, mmu-miR-155-5p, mmu-miR-124-3p, mmu-miR-340-5p, mmu-miR-15a-5p, mmu-miR-425-5p, mmu-miR-375-3p, mmu-miR-93-5p, mmu-miR-20a-5p, mmu-miR-101a-3p, mmu-miR-136-5p, mmu-miR-466h-5p, mmu-miR-223-3p, mmu-miR-19b-3p, mmu-miR-7b-5p, mmu-let-7b-5p, mmu-miR-34b-5p, mmu-miR-106b-5p,
mmu-miR-9-5p, mmu-miR-181a-5p, mmu-miR-758-3p, mmu-miR-709, mmu-miR-1a-3p

microRNA set: WP1249 EPO Receptor Signaling
